GO term: nuclear RNA-directed RNA polymerase complex
Species: Aspergillus nidulans FGSC A4
Database: Gene Ontology annotations
Description: A complex required for RNAi mediated heterochromatin assembly. In S. pombe this contains RNA-directed RNA polymerase, a putative helicase and a protein containing a pap25 associated domain.
Identifier: GO:0031380
Synonyms: RDRC
Parent terms: is a RNA-directed RNA polymerase complex; is a nuclear protein-containing complex
Aspect: cellular component
Evidence codes: IBA biological aspect of ancestor

Genes annotated directly (3):
- ANIA_02717 (protein rrpC): part of, IBA
- ANIA_04790 (protein rrpB): part of, IBA
- ANIA_07246 (uncharacterized protein): part of, IBA
